TG(18:4(6Z,9Z,12Z,15Z)/18:4(6Z,9Z,12Z,15Z)/22:5(7Z,10Z,13Z,16Z,19Z))
Homo sapiens, Harmonizome dataset HMDB Metabolites of Enzymes

Link: http://www.hmdb.ca/metabolites/HMDB55504
Set type: metabolite
Association: protein-metabolite associations by manual literature curation
Measurement: association by literature curation

Genes (34):
APOA1, APOA4, APOA5, APOB, APOC3, APOE, CD36, CEL, CES1, CETP, CPT1A, CPT1B, CPT2, DGAT1, DGAT2, LIPA, LIPC, LIPE, LIPF, LIPG, LPL, MGLL, MOGAT1, MOGAT2, MOGAT3,
MTTP, P4HB, PLB1, PNLIP, PNLIPRP1, PNLIPRP2, PNPLA3, PNPLA4, SLC27A1
